Q7K9G4
Drosophila melanogaster, GTRD 18.06

Method: at least one ChIP-seq meta-cluster of the factor in the promoter, -1000 to +100 bp from the transcription start site

Bound genes (16):
28SrRNA-Psi:CR45860 CG12375 Inx3 lncRNA:CR44084 lncRNA:CR44885 mt:ATPase6 mt:ATPase8 mt:CoIII mt:lrRNA mt:ori mt:tRNA:Ser-TGA mt:tRNA:Val-TAC ocm snoRNA:185 Su(Ste):CR42421 tRNA:Glu-TTC-1-4
